# positive regulation of centriole elongation

Organism: Canis lupus familiaris
Source: Gene Ontology annotations
Aspect: biological process
Evidence codes: IBA biological aspect of ancestor; IEA electronic annotation

Any process that activates or increases the frequency, rate or extent of centriole elongation.

Genes annotated directly (4):
- CCDC15 (coiled-coil domain containing 15): involved in, IEA
- CEP120 (centrosomal protein 120): involved in, IEA
- PPP1R35 (protein phosphatase 1 regulatory subunit 35): involved in, IBA; IEA
- CEP295 (centrosomal protein 295): involved in, IEA

Identifier: GO:1903724
Synonyms: up regulation of centriole elongation; up-regulation of centriole elongation; upregulation of centriole elongation
Parent terms: is a positive regulation of centriole replication; is a regulation of centriole elongation
Regulates: positively regulates centriole elongation
